Organism: Gallus gallus
Source: Gene Ontology annotations
Aspect: cellular component
Evidence codes: IBA biological aspect of ancestor; IEA electronic annotation

Genes annotated directly (1):
- C2CD2L (C2CD2 like): colocalizes with, IBA; IEA

GO term: cytoplasmic side of apical plasma membrane
The leaflet of the apical region of the plasma membrane that faces the cytoplasm, including any protein embedded in, attached to, or peripherally associated with it.
Identifier: GO:0098592
Parent terms: is a cytoplasmic side of plasma membrane; part of apical plasma membrane
